Organism: Bos taurus
Source: Gene Ontology annotations
Aspect: molecular function
Evidence codes: IEA electronic annotation

Genes annotated directly (1):
- UPP2: enables, IEA

GO term: thymidine phosphorylase activity
Catalysis of the reaction: thymidine + phosphate = thymine + 2-deoxy-D-ribose 1-phosphate.
Identifier: GO:0009032
Parent terms: is a pyrimidine-nucleoside phosphorylase activity
